# ZNF366 (zinc finger protein 366)

Organism: Homo sapiens
Source: ChEA3 tissue library, breast
Content: genes co-expressed with the factor in samples of this tissue

Co-expressed genes (300):
ZNF788P, ARHGAP25, RP11-215C7.3, RP11-18M17.1, MROH2B, PPP3R2, KRTAP9-4, TBC1D21, OR1Q1, RP11-769N21.2, CTD-2028E8.1, AC093106.4, TAS2R16, RP11-564H18.1, PIGQP1, IGHV3-76, XCL2, SIGLEC26P, RP11-552J9.11, MTND4P3, AC079112.1, VN1R70P, COX6CP3, RP1-232L24.5, KCND3,
IGKV2-19, KRTAP5-3, RP11-165D20.1, KRTAP9-9, OR9I1, GLB1L2, IGKV3OR2-5, MAGEB6B, BP-2168N6.1, SFTPA3P, OR6C74, RP4-614C10.5, COX6CP11, RP1-154J13.2, AC068287.1, RP1-192P9.1, GS1-542M4.3, IGKV2-38, CTD-2194F4.2, KRT8P50, OR1B1, KRTAP4-4, OR52I2, RP11-178C3.7, CTD-2319I12.9,
CT47B1, AC010975.2, RP1-20N18.4, CLDN25, BDH2P1, RP13-147D17.1, RP11-305E17.4, CTB-179I1.3, GLDCP1, UQCRHP4, RP11-583F24.4, RPS26P56, OR10R1P, RP11-407A16.1, URAD, RP4-666O22.3, NPBWR1, CDRT15P14, MTND4P10, OR5BB1P, PPP1R10P1, GAPDHS, OR5T1, OR4L1, FAM90A23,
RP11-541M12.3, RP11-38O23.7, PPIAL4E, OVOL2, OR4F28P, RP11-492O8.1, IGLVIV-53, APOBEC1, DEFB118, RP11-464I4.1, PRMT8, VN1R67P, AJAP1, NMNAT1P5, RP11-814M22.2, PNPT1, RP11-10F11.4, ART2BP, MTND5P8, TAAR3P, AF213884.1, FAM47B, RPL7P31, PHF7, QTRT1,
SOX1, PKMP4, AC016894.1, KNOP1P3, TAS2R9, PPP2R2DP1, PEX12P1, RP11-498E11.2, HNRNPFP1, KRT125P, H2AC11, RP11-28O3.1, CH507-216K13.1, RPS3P2, TRIM51BP, CTD-2522B17.8, OR1L3, AC004006.2, SRGAP3, RP11-583F24.3, OR1L1, TRAV3, WNT4, UBE2NP1, KRT18P58,
RP11-527L4.9, OR10G6, MSRB1P1, RP11-552J9.1, OTX2, CTD-2616J11.15, PA2G4P1, TRIM80P, PIK3R6, GRAMD4P4, KRT18P54, RP11-321E2.5, NKAIN1P1, AC087762.1, HADHAP1, ABHD17AP6, POM121L2, AQP7P5, TMPPE, RP13-88F20.1, C16orf78, RP11-344N17.15, EXOC5P1, EEF1DP6, LAPTM4BP1,
RP11-375N15.1, OR2T7, RP5-967N21.2, RP11-46I8.4, RP11-255A11.4, SLC25A38P1, VN1R5, RP11-747H12.1, ALPI, HPCA, RPS3AP3, FAM166AP5, IGKV2D-38, ACSM5P1, NDUFB4P5, ZWILCH, C2orf69P1, KRTAP10-1, RP11-459O16.7, CT47A11, CNN2P7, MYBPC2, RP11-154P18.2, IGHV3-33-2, RP11-6K23.1,
OR2T4, RP11-147I11.1, RP11-471G13.2, HMGB1P18, ENPP7P12, RAC1P5, GHC-602D8.2, AC000078.5, IGHVIII-76-1, RP11-384B12.3, PCOTH, HMGN1P28, RP11-404K5.3, ISLR2, RP11-369K17.2, PRSS50, RP11-571M6.15, RP11-552J9.9, OR7L1P, CBL, CIR1P3, LINC00265-2P, PRDX4P1, MROH5, MRPS21P8,
SLC9B1P1, RP11-409C19.2, LKAAEAR1, KCNN2, TAS2R8, AADACL4, AC007064.29, RP11-445P17.5, ELMO2P1, CTD-2571L23.9, SSU72L5, RP3-355L5.3, RP11-285M22.2, RP11-125A15.3, RP11-693I21.1, RP13-347D8.7, MTND4P33, AC007389.2, SLC15A5, RP11-93M12.1, IGKV2-18, TOP3BP1, RP11-159H20.3, LCN15, C11orf40,
GPRASP1, RIT2, ASS1P10, DEFB121, PRR25, PRMT7, NPIPB7, AKR1B10P2, RPL23AP80, RP11-504E21.1, RPS26P24, FEM1AP3, SRD5A1P1, AP000435.3, AC009474.1, KRT16P4, NMNAT1P4, RP11-206F17.2, NDUFA12P1, RP1-223D17.1, RPL31P20, OR4A41P, OPN1MW2, RP11-126O22.11, FOXK2,
L34079.2, SAGE2P, CEP72, ARIH2P1, RP13-77O11.8, SSX15P, KRTAP4-12, DGKK, RP11-301M17.1, KCNC1, KRTAP11-1, CHMP4A, RP11-294C11.3, AC092162.2, AC004062.2, JAKMIP1, SPATA31B1P, CRYGFP, SPAM1, AC003958.1, KRT41P, S100PBP, RP11-126O22.2, LRRC53, RP1-140J1.4,
BNIP3P20, IGHV3-79, INGX, NPVF, RP11-87N24.1, RP11-281J9.1, HSPA8P17, DUX4L29, GCNT1P2, LYARP1, RP11-115N12.1, AF254982.2, MTND5P35, RP11-440D17.2, BTF3P14, MAGEC3, CRHR1, RP1-321E8.5, NIPA2P1, CTB-50L17.14, CTA-963H5.5, CFAP53P1, RP11-177C12.1, FAM8A6P, SLC9B1P2
